Organism: Homo sapiens
Source: Human Phenotype Ontology gene annotations

Genes with this phenotype in their diseases (5):
- GPR35 (G protein-coupled receptor 35): Primary sclerosing cholangitis (ORPHA:171, frequent)
- MST1 (macrophage stimulating 1): Primary sclerosing cholangitis (ORPHA:171, frequent)
- SEMA4D (semaphorin 4D): Primary sclerosing cholangitis (ORPHA:171, frequent)
- SLC37A4 (solute carrier family 37 member 4): glycogen storage disease Ib (OMIM:232240)
- TCF4 (transcription factor 4): Primary sclerosing cholangitis (ORPHA:171, frequent)

Phenotype: Spider hemangioma
A form of telangiectasis characterized by a central elevated red dot the size of a pinhead, representing an arteriole, with numerous small blood vessels that radiate out thereby resembling the legs of a spider. Characteristically, compression of the central arteriole causes the entire lesion to blanch, and the lesion quickly refills once the compression is released.
Identifier: HP:0012522
Parent terms: is a Telangiectasia of the skin
